# GO0030509 bmp signaling pathway

Organism: Homo sapiens
Source: miEAA, miRWalk GO mature

microRNAs (94):
- hsa-miR-15b-5p
- hsa-miR-130b-3p
- hsa-miR-122-5p
- hsa-miR-483-3p
- hsa-miR-16-5p
- hsa-miR-1-3p
- hsa-miR-26a-5p
- hsa-miR-615-3p
- hsa-miR-146a-5p
- hsa-miR-10a-5p
- hsa-miR-196a-5p
- hsa-miR-21-5p
- hsa-miR-22-3p
- hsa-miR-92b-3p
- hsa-miR-195-5p
- hsa-miR-769-5p
- hsa-miR-19a-3p
- hsa-miR-129-5p
- hsa-miR-186-5p
- hsa-miR-324-5p
- hsa-miR-1180-3p
- hsa-miR-17-5p
- hsa-miR-484
- hsa-miR-25-3p
- hsa-miR-26b-5p
- hsa-miR-590-3p
- hsa-miR-421
- hsa-miR-215-5p
- hsa-miR-342-3p
- hsa-miR-30c-5p
- hsa-miR-106b-5p
- hsa-miR-199a-5p
- hsa-miR-130a-3p
- hsa-miR-200c-3p
- hsa-miR-18a-5p
- hsa-miR-149-5p
- hsa-miR-181c-5p
- hsa-miR-577
- hsa-miR-7-5p
- hsa-miR-423-5p
- hsa-miR-335-5p
- hsa-miR-192-5p
- hsa-miR-217-5p
- hsa-miR-141-3p
- hsa-miR-148b-3p
- hsa-miR-520h
- hsa-miR-197-3p
- hsa-miR-99a-5p
- hsa-miR-744-5p
- hsa-miR-224-5p
- hsa-miR-221-3p
- hsa-miR-330-3p
- hsa-miR-424-5p
- hsa-miR-340-5p
- hsa-miR-125b-5p
- hsa-miR-27b-3p
- hsa-miR-423-3p
- hsa-miR-124-3p
- hsa-let-7a-5p
- hsa-miR-188-5p
- hsa-miR-222-3p
- hsa-miR-101-3p
- hsa-miR-320b
- hsa-miR-148a-3p
- hsa-miR-93-3p
- hsa-miR-103a-3p
- hsa-miR-20a-5p
- hsa-miR-193b-3p
- hsa-miR-181a-5p
- hsa-miR-455-3p
- hsa-miR-140-3p
- hsa-miR-19b-3p
- hsa-miR-216a-5p
- hsa-miR-302c-3p
- hsa-miR-30b-5p
- hsa-miR-100-5p
- hsa-miR-206
- hsa-miR-483-5p
- hsa-miR-98-5p
- hsa-miR-34a-5p
- hsa-miR-183-5p
- hsa-miR-155-5p
- hsa-miR-93-5p
- hsa-miR-200b-3p
- hsa-miR-194-5p
- hsa-miR-877-3p
- hsa-miR-92a-3p
- hsa-let-7b-5p
- hsa-miR-454-3p
- hsa-miR-30d-5p
- hsa-miR-301a-3p
- hsa-miR-128-3p
- hsa-miR-30a-5p
- hsa-miR-182-5p
